Organism: Mus musculus
Source: miEAA, NPInter mature

microRNAs (1):
mmu-miR-137-3p

microRNA set: Wbp1l
